Organism: Mus musculus
Source: Enrichr library MGI Mammalian Phenotype Level 4 2024
Set type: genes associated with a phenotype
Resource: http://www.informatics.jax.org/

Genes (22):
Acan, Axin2, Col11a1, Creb3l2, Lrp6, Nubp2, Papss2, Pth1r, Pthlh, Rcn3, Shroom3, Sim2, Slc25a1, Slc26a2, Slc27a4, Slc35a3, Slc35d1, Strada, Tmem209, Ubn2, Vps4a, Wdr11

Gene set: Protruding Tongue MP:0009908
